microRNA set: chromosome organization involved in meiotic cell cycle (GO:0070192)
Species: Mus musculus
Database: miEAA, GO Annotations indirect mature

microRNAs (19):
- mmu-miR-140-5p
- mmu-miR-16-5p
- mmu-miR-195a-5p
- mmu-miR-30a-5p
- mmu-miR-30c-5p
- mmu-miR-30e-5p
- mmu-miR-3100-3p
- mmu-miR-342-3p
- mmu-miR-362-5p
- mmu-miR-377-3p
- mmu-miR-466f-3p
- mmu-miR-466f-5p
- mmu-miR-466q
- mmu-miR-467f
- mmu-miR-497a-5p
- mmu-miR-542-3p
- mmu-miR-669c-3p
- mmu-miR-672-3p
- mmu-miR-704
